# phosphatidylinositol binding

Organism: Caenorhabditis elegans
Source: Gene Ontology annotations
Aspect: molecular function
Evidence codes: IBA biological aspect of ancestor; IDA direct assay; IEA electronic annotation

Binding to an inositol-containing glycerophospholipid, i.e. phosphatidylinositol (PtdIns) and its phosphorylated derivatives.

Genes annotated directly (4):
- snx-1 (PX domain-containing protein): enables, IDA PMID:21148288; IEA; IBA
- lst-4 (PX domain-containing protein;Sorting nexin lst-4): enables, IDA PMID:21148288; IEA; IBA
- snx-13 (PX domain-containing protein;PXA domain-containing protein;Sorting nexin-13): enables, IEA; IBA
- snx-14 (Sorting nexin-12): enables, IEA; IBA

Genes annotated directly: enables, IEA (12):
- rskd-1 (PX domain-containing protein)
- snx-3 (Sorting nexin-3)
- piki-1 (Phosphatidylinositol 3-kinase piki-1)
- snx-17 (PX domain-containing protein;Sorting nexin-17 homolog)
- nish-1 (PX domain-containing protein)
- pld-1 (Phospholipase)
- hgrs-1 (Hepatocyte growth factor-regulated tyrosine kinase substrate)
- tmyb-1 (TOM1-like protein 2)
- snx-27 (Sorting nexin-27)
- stam-1 (Signal transducing adapter molecule 1)
- snx-6 (PX domain-containing protein;Sorting nexin/Vps5-like C-terminal domain-containing protein)
- apt-9 (ADP-ribosylation factor-binding protein GGA1)

Genes annotated directly: enables, IBA (8):
Y71G12B.17, itr-1, ZK632.12, unc-132, Y54F10AR.1, par-3, esyt-2, pitp-1

Complexes and other annotated entities (1):
- epg-6-atg-2 complex: enables, IDA PMID:21802374

Identifier: GO:0035091
Synonyms: phosphoinositide binding
Parent terms: is a anion binding
